Lethal intrauterine growth restriction-cortical malformation-congenital contractures syndrome
Homo sapiens, Orphanet rare diseases and associated genes

A rare and fatal central nervous system malformation occurring during embryogenesis, presenting prenatally with holoprosencephaly and fetal hypokinesia as major features. Other manifestations include microcephaly, multiple contractures and intrauterine growth restriction. There have been no further descriptions in the literature since 1988.

Identifier: ORPHA:2570
Parent terms: is a Other syndrome with a central nervous system malformation as a major feature; is a Lethal multiple congenital anomalies/dysmorphic syndrome; is a Genetic lethal multiple congenital anomalies/dysmorphic syndrome

Associated genes (1):
- GPKOW (G-patch domain and KOW motifs): disease-causing germline mutation(s), PMID:28612833
